Factor: ZFP91 (ZFP91 zinc finger protein, atypical E3 ubiquitin ligase)
Organism: Homo sapiens
Source: ChIP-Atlas target genes
Method: ChIP-seq peaks within 1 kb of the transcription start site, averaged over public experiments; at most 1,000 genes are listed

Genes ranked by mean peak score (1000):
RCAN1, C19orf53, MORC2, CKAP5, MRPS17, TMEM39B, VPS8, ACTR1B, ZMYM3, PPP4R3A, LRATD2, C19orf25, DNAJC16, MOB3A, IZUMO4, RBM27, TM2D1, PIAS4, SREBF2, FCHO1, SS18L2, SEC22C, CYRIB, SUB1, LARP1,
PFDN4, TPRA1, MRPL2, KLC4, USP36, YRDC, C1orf122, HDAC5, WDR43, SUMF1, DMAC2, CBX6, PRKAR1A, CCDC9, TSPAN3, ARRDC4, TEX2, SEC14L1, COLGALT1, FZD9, LENG9, UBFD1, EARS2, SPATA24, BAZ1B,
LRRC8A, KYAT1, NR2C2AP, UVSSA, PCNX3, MAP3K11, METTL26, MKLN1, NAA25, TSLIG1, RBBP4, OTUB2, TMED1, SETD2, SLC8B1, POC1A, PHETA1, YPEL5, HMG20B, TSPAN31, POC1B-GALNT4, MNT, GMEB1, RMND1, DCPH1,
PEX5, USP35, KCTD21, SNED1, ZMYM4, NUP58, STX3, NCOR2, ZNF703, RAP1A, NOL12, MRPS2, PIERCE1, CCNH, WDR5, OAF, ETF1, SIDT2, SLC35C1, MAP1S, SLC9A6, PIK3C3, GHDC, RPL7A, MED22,
MRTFA, FCSK, TENT5B, GON4L, SZRD1, ETHE1, IER5, XPO7, ABCA7, MCM7, AP4M1, LRIG1, NASP, RARA, MIEF2, USP49, PRKD2, CDIPT, ZMYM6, IKBKB, SHKBP1, PPP1R13L, POLR1G, PISD, OSGIN1,
CSNK1E, STK35, GAN, NCOA6, AJM1, SSBP3, CS, CLUH, ETFBKMT, ERICH6, KPNA6, MMP15, GPR63, GALE, TMEM145, RBM15, LIG3, DNAJC14, HEXIM1, PTGES2, USF3, DCP1A, KTN1, PYM1, RTCA,
VASP, HYAL2, PEX11B, AHCYL2, ZFP91, LPXN, MLXIP, RPN2, MROH8, NATD1, DUSP7, ZNF416, NBPF1, RFXANK, BORCS8, ING2, HES1, SLC35D4, QRICH1, AMER1, MRPL34, ABHD8, SRF, HSP90AB1, ATG2A,
ENDOG, BORCS6, CLN3, GAS2L1, TXNDC12, BTF3L4, NPM3, PPP1R14B, PPP2R5B, MMP17, AKT2, SMARCB1, ANGEL2, HMBS, CDC37, PAK4, PHOSPHO1, MIGA2, DPF3, METTL1, EEF1AKMT3, EDEM1, SLC6A9, ELMO2, CPD,
ZBTB22, TNRC6B, CCDC28B, MAT2B, CENPM, LRRC23, HNRNPL, VAT1, FZD2, PRR14L, SNX32, ZNF792, MIA2, ZSWIM4, EFCAB14, SUSD6, PORCN, LRFN3, CDC14A, DGLUCY, LMNA, EHMT2, C2, ZNF628, PAN3,
IRF2BP1, IKBKE, ARID3A, ETV6, BCR, LMBR1L, TRIP10, HHIPL1, CCDC85C, ACTL6B, KDELR2, TMEM184B, SLC25A23, UBE2I, CATIP, DERL1, ETV5, GNB1, DPAGT1, PLBD2, SOX5, ABCG4, KCTD11, PMEPA1, WDR81,
INPP5J, PDIK1L, OSR2, DBP, TLCD4-RWDD3, TLCD4, E2F2, WIZ, TAGLN2, LANCL1, CPS1, GIT1, PPFIA3, C19orf73, CEP128, CASTOR1, LSR, YBX3, STX5, TRIM44, RNF44, DEXI, LMAN2L, DLG1, ERCC1,
TCF7, KCNH3, NAV1, MAFG, NBPF15, TAF6L, PNPLA6, EPB41, PTMA, IBA57, FBRS, ERGIC1, ADCY6, HDLBP, PIAS3, RNPS1, INO80, PROSER2, PHACTR2, PRTN3, ZYG11B, HPS3, POLR3E, PCM1, PNPO,
UTP23, C2CD2L, SRSF9, DYNLL1, SERPINF1, PHPT1, PRCC, MAPRE2, SURF4, HERPUD2, OPHN1, KDM4C, UBASH3B, PELI2, NBPF12, MAGI1, IDI1, TRIM65, COPS7A, GM2A, RND1, CPLANE2, GLRX, ZFAND6, TK2,
CHMP4A, UBE2F, MCOLN1, FNIP2, LEPROT, LEPR, EIF2S3, SDSL, MARK4, RARG, GMFB, PARD3B, OGA, ZNF576, IRGQ, TBCC, BICRAL, PAFAH1B2, FBXO9, ERGIC2, SNPH, INPP5A, ZNF256, CENPE, FRYL,
ZFTA, VASH1, DIAPH2, DAB2IP, KLHL25, CASP8, SPIN1, ECT2, RFX5, ABCD3, ANKRD17, FAM43A, ABI1, TMEM187, HCFC1, PEX19, ROBO1, YOD1, SHISA5, PUS7L, LCORL, IRAK4, GATAD2A, MSH5, ITPRIPL1,
OXR1, SLC9D1, DCUN1D2, NBPF3, ZNF548, RRAGB, ZNF783, ZFP69, CTNNBIP1, PRR14, NBPF11, PGM1, FKBP8, AKR1B1, CRELD1, ABR, ARPIN-AP3S2, ARPIN, ADORA1, MECOM, BMAL1, TDP2, ACOT13, METTL21A, SACS,
MAP3K7, IFT43, SSH3, RFNG, GPS1, NEU1, NFATC4, INIP, ZNF547, TRAPPC2B, TMUB2, NR2F2, IFFO2, RANGRF, CITED1, REEP4, SAMD13, MAPK14, NFIC, IQSEC3, SLC25A46, DDX10, SLC4A11, NR3C2, ARID5B,
MRAS, AGA, YPEL2, ATP6V1F, MAPKAPK3, FAM117B, NABP2, OCLN, MEF2D, NPAS4, ATXN7L1, ITGA3, NFYC, CPEB1, UBE2V1, CALR, MIA3, MLLT3, TWSG1, EPHA1, CSPG4, SEPTIN9, SHB, PARP1, TBKBP1,
DDX42, CCDC47, ZNF44, ZFAND1, SYPL2, VGF, CYP1A1, GGT1, AHCY, DOHH, CFAP157, SQSTM1, MGAT4B, EMC9, CDK18, SURF6, ANKRD10, SH2B2, GRIK2, P2RX6, CERCAM, PBX1, MFSD12, FBXL7, ZFAND3,
ZBTB8A, SNX15, MSL1, ZDHHC3, EXOSC7, MTMR11, PLA2G4C, TRAPPC9, RPE, MB21D2, GGA1, G3BP1, SNX8, EVI5, SYTL4, MBNL2, TXNDC17, KIAA0753, PELO, ITGA1, ITPKC, COQ8B, XKR7, TMEM61, EXD1,
CHP1, ANO6, RAB11FIP1, NFIA, ZNF524, FIZ1, IPPK, TAF6, CNPY4, TRRAP, E2F3, KSR1, MVP, SORBS1, THAP9, SEC31A, SEC14L2, GCN1, NFKBIE, KCTD1, SLC35D1, MINDY2, RSPH10B2, RSPH10B, TMEM229B,
PLEKHH1, DVL3, PSEN2, UHRF2, TBC1D22A, CREB3L1, SEMA3B, METTL23, JMJD6, AP3B2, ZBED3, DRC9, HOXC13, RPL35A, CYTH1, MAPKAPK2, ZBTB47, PCGF6, RPS6KL1, STX16, EIF1AD, BANF1, HAPLN3, HMGA2, VPS37D,
SLC25A53, TMEM230, LAMP1, NUF2, RGR, MICOS13, HSD11B1L, PDXK, MEIS1, CFAP298-TCP10L, CFAP298, BACE2, SUCLG2, LINGO1, CHGB, KCTD8, TRAPPC8, MSANTD3, INAFM2, HROB, MED23, ARHGEF2, GALNT4, GPANK1, CSNK2B,
APOBEC3B, UBE2E2, MRM1, FLII, SOWAHA, SLC25A39, POU3F2, ATF2, DUSP8, ZBTB7C, MFSD2A, ITPK1, PRDM1, MEX3B, EPHA2, TMEM37, SPTLC3, ABCA4, TMT1A, PEX3, ADAT2, SF3A3, KLF8, SNX17, EIF2B4,
ZNF777, TMEM198, CHPF, CDK5RAP1, CASC3, KIF6, RHBDD1, RAB37, CPLX2, STAU2, SNUPN, NRL, DCAF11, ALDOA, UNC13A, PTPRS, HTR5A, SLC25A22, MRPL44, IGFBP6, AURKAIP1, RBX1, DDX53, VTA1, TRMT61B,
NMBR, TRIP4, HNRNPD, VAMP4, USP45, CCDC160, EPC1, MRPL39, CD55, DTD2, ZSCAN12, NME1-NME2, NME1, EN2, SLC25A10, SRP72, NFKBIL1, ATP6V1G2, POLR2J3, NDUFAB1, PTPRG, LRRC59, CCNB3, MPP2, PUM2,
RABGGTA, METTL9, SH3PXD2B, HECTD1, ZSCAN30, DDX1, RBM18, MRRF, ATXN2, TRAPPC14, HDDC2, ZBTB12, GTF2H2C_2, C6orf136, NDUFS3, KBTBD4, H2AX, TOM1, RASSF5, TSFM, GTF2H2C, AP3S2, CCDC88A, FOXN4, UBAP2L,
LTAP1, WDR12, CARF, DOCK9, SCFD1, SOX12, CD2BP2, MAP3K12, TARBP2, SLC7A6OS, PRMT7, MTF2, FAM227B, DTWD1, PDF, PLEKHM3, ABCC6, TMEM245, STX18, CNOT10, BOLA3, MAP2K3, NHLRC1, CAPS2, MRPL40,
HIRA, MRPL24, ASL, H4C12, NDUFS7, CECR2, TUBAL3, SLC44A1, BORCS5, RPP14, HTD2, COL1A1, RBM45, SLC25A12, PPP1R14C, USPL1, HMGB1, DUS1L, FBXO30, CCN1, DCAF10, ORC4, MBD5, TMEM242, CPPED1,
GTF2H2, RWDD1, MOB4, KANSL3, EXOSC6, KLC2, UBE2N, CASP8AP2, TSHZ2, SRGN, DDI2, SLC26A6, ELP3, COMMD1, CCT4, FITM2, CDC73, ZNF337, POLR2B, NOA1, UQCC6, PRKRA, PJVK, ZNF865, AXL,
ZNF684, PBLD, HNRNPH3, MEF2A, MLLT6, MFF, ZC3H13, CDK4, ACAP3, ERLEC1, EIF2D, ASB3, NOL7, SEPHS2, GCFC2, MPP1, ERF, TINF2, SARAF, UGGT1, SLC25A4, ADCK1, ZNF436, DUS2, DDX28,
ITGB3BP, EFCAB7, BRMS1L, KIF1C, INCA1, HBP1, GCDH, PKP4, KRT8, NFIB, ARL8B, MXI1, TEFM, RIOK2, WASHC2C, KHDC4, FAM110C, TIGD1, EIF4E2, ZNF391, XRCC4, TMEM167A, PLPP1, SLC35A3, SCP2,
GTF3C3, LAMTOR5, ACYP2, HIBCH, DYNLT2, ERMARD, PTPN4, WDR36, PUSL1, COX10, COG7, IPO4, AARS2, CCNG2, FER, TRMT2A, RANBP1, PSMF1, PET117, KAT14, MTIF2, OPA1, ANKAR, HOMER1, PSD2,
ESR2, SH3BGR, FMO5, BRD3OS, RPS7, FBXO44, FBXO2, SLC39A5, NOL4L, TRPM4, FAM131A, ATR, TMEM41A, CEP120, POLG2, MARCHF7, RPS15A, CNNM4, DHRS4L2, AAR2, RAF1, ZFP64, ANO10, RFT1, ERRFI1,
CFAP20, MNAT1, COPS8, DMAP1, PITPNA, USP30, DNAJC10, RSPH3, HEMK1, ZNF672, STK40, SNRPB, PEX39, TDG, HIVEP3, AXIN2, ZBTB7A, NTSR2, BMS1, HEATR5A, TM9SF1, C14orf119, ACIN1, SCAND1, DSTYK,
COPS7B, ARL6IP1, MRPS31, PNPT1, GTF2A2, EFNB1, TATDN3, NSL1, RANBP2, TMED10, PIKFYVE, RPL5, KIF15, KIAA1143, YTHDC2, LMO2, EFCAB13, CD74, SLC24A1, INTS14, ANKRD36, PLS1, ITGB1BP1, CPSF3, RIC8A,
PSMD3, SFXN5, MED20, BYSL, OR2AT4, TSN, G2E3, DDX18, CHD4, PPIL1, AGPAT4, KATNA1, IFT81, RAB5IF, GINS1, NDUFAF5, ESF1, DPY19L4, RTF2, RBM28, NME3, MMAA, LARP4, TOP3B, SECISBP2L,
ANKRD36C, WDR35, DNAJC25-GNG10, DNAJC25, RTTN, LRCH4, FBXO24, MRPL58, REXO4, PGBD2, HEMK2, FBXW7, DCXR, CUL5, CLDND1, SF3B6, FAM228B, PITX1, TSEN15, SLC25A51, NECAP2, PYURF, PIGY, HERC3, H4C11,
ZNF165, SLC39A8, MRPL3, RPL37, RNF227, TAF1B, NAGK, SLC25A37, GNB4, DIAPH3, CACNG7, ARRDC3, TACO1, MPV17, BARHL1, B4GALT1, TARS3, PIK3R3, TMEM106B, ABHD6, ZBTB45, GPR108, NKX2-5, ZNF23, CCDC59,
KDM8, NAA20, PTPN1, NSFL1C, DRG2, SLC35H1, SELENOM, SSBP1, HPS5, GTF2H1, POLI, MRPL16, ROMO1, NFS1, GORASP2, TMEM222, SERTAD3, ATP5MC2, SUGP1, MAU2, USP10, STAM2, FAM177A1, ZMPSTE24, NDUFA8
